Organism: Sus scrofa
Source: Gene Ontology annotations
Aspect: biological process
Evidence codes: IEA electronic annotation

Genes annotated directly (2):
- CD40 (CD40 molecule): involved in, IEA
- DGKQ (diacylglycerol kinase theta): involved in, IEA

GO term: positive regulation of protein kinase C signaling
Any process that increases the frequency, rate, or extent of a series of reactions, mediated by the intracellular serine/threonine kinase protein kinase C, which occurs as a result of a single trigger reaction or compound.
Identifier: GO:0090037
Synonyms: positive regulation of protein kinase C signalling cascade
Parent terms: is a regulation of protein kinase C signaling; is a positive regulation of intracellular signal transduction
Regulates: positively regulates protein kinase C signaling
